Transcription factor: ZNF830 (zinc finger protein 830)
Species: Homo sapiens
Database: ChEA3 tissue library, colon
Content: genes co-expressed with the factor in samples of this tissue

Co-expressed genes (300):
DDX28 MIS18A KTI12 ZBTB6 CCT6A2P ZKSCAN4 ZCCHC3 WDR46 ANP32A MARS2 MRM2 HASPIN UTP3 ESS2 RP1-228P16.1 FBXO5 SMG8 CWC27 MSANTD4 TWNK ZNF416 ABHD16B TRMT10C NOL6 UQCC4
MSTO2P BYSL ZNF180 PRPS1P2 GPKOW RPUSD2 SMYD5 GTF3C4 RHOQP1 EID2 RPA2 PRMT6 GRPEL1 MAGEF1 NKRF CBX8 UTP18 FTSJ3 PLK4 HMGB2 EXOSC9 MAGEA2B TCEA1P4 FOXD1 CLP1
IRF2BP1 MYC UIMC1 CENPW FEN1 USPL1 ZNF689 MED26 BRPF1 ZNF281 POLE3 TBCC INPP5E MIS12 ADO ALYREF DNAJC25-GNG10 POLR1B ILF2 ZNF324 TRAPPC2B ZNF35 ZBTB2 ZSCAN26 DHX9
EIF3D CCT8 ABHD17AP3 MCM2 CCT5 DDX47 MRPL45 XRCC5 ALKBH2 TPRKBP2 METTL4 UBFD1 FIBP TSSK5P FASTKD5 AFG2B ZNF263 SPAG5 AADAT GTPBP4 ZC3H15 GEMIN4 EFTUD2 UBE2FP3 USP39
SUPT4H1P1 AC091180.1 RAN HTATSF1 SEPHS1 ALKBH8 CACYBP AC087350.1 VPS72 RNF225 TMEM203 GCC1 SET VBP1 SLC39A6 RP11-58A11.2 QSOX2 RP11-231P20.5 PRPF4 RP11-397G5.2 MRPL50 COIL AC037482.2 RPL29P14 ATXN7L2
SAP30BP DHX38 OVGP1 NUDT5 ADNP2 TBCAP3 PARP1 YRDC TYW2 ZNF8-ERVK3-1 NUCLEOLIN NPM3 RBAK DDX1 XRCC4 MAD2L1 PTDSS1 RRS1 DNAJC8 PHF5A RMP64 NIFKP9 CCT3 ZNF202 EEF1B2
CTC-571O20.1 CCT7 ZNHIT2 CDR2 DXO NAA20 ZIC5 RP3-347M6.1 FASTKD3 AC073063.10 COX6B1P5 CDC45 HAUS1 RP11-253M7.3 LDHB MRGBP SRRM5 RP11-473O4.1 FBXO45 NME1 OBI1 THOC3 CTRL FTSJ1 TSN
CTA-276O3.4 PRMT5 NUF2 SNW1 NSMCE3 SRSF9 ABCF2 RPL30 ZNF367 AC018867.1 SART3 CDCA7L UTP14A LMNB1 HNRNPK STX10 AAR2 WDR43 DTD1 RP11-573D15.1 PDCD2 CBX1 HNRNPA0 CCDC43 TRIM37
RPA1 KDM1A CENPH PSMC3IP FBL SKA3 PRIM1 GNPDA2 ZBTB12 DPRXP1 PKMP3 PHF19 ATP6V1E2 SRSF2 MTHFS RPL7P49 PHF13 NAT10 H2AC25 RPS4XP17 PMAIP1 ZBTB14 DCK COPS3 RP11-216L13.21
WDCP ZNF146 PTPMT1 RPS17 PSMA7 EPOP RP11-479O9.3 DRG1 CHTOP CDC25A KARS1 DBIL5P SRSF1 RPL23 RSL1D1 SUPT16H ZNF317 POLR1F FUNDC1 BIRC5 SAPCD2P3 DUSP7 THAP12 TLCD4-RWDD3 RP11-416A17.1
CDK1 MRM3 SHMT2 B3GALT6 CBX3 CTD-2514C3.1 NUP93 RP11-667M19.4 RPL19 EIF4A1P7 MSL3B RP11-602M11.4 CNBP SNRPB HMGB1 CD2BP2 CBLL1 RPL7 RP11-224O19.4 TTC27 CRKL PSMB4 BUD13 RP11-11M20.2 RACGAP1
ZNF581 RIOK2 MCM3 MIEF1 TTF1 SSB AATF PRPF38B TRMT112 CSTF2T USP5 C4orf46 HARS2 SNRPB2 KLHL18 XRCC6 SF3B3 YOD1 HNRNPF FIGNL1 OXLD1 NXT2 SSRP1 SUMO1 MRPL9
